Organism: Macaca mulatta
Source: Gene Ontology annotations
Aspect: cellular component
Evidence codes: IBA biological aspect of ancestor; IEA electronic annotation

Genes annotated directly (3):
- BRD1 (bromodomain containing 1): part of, IEA; IBA
- KAT6B (lysine acetyltransferase 6B): part of, IEA; IBA
- MEAF6 (MYST/Esa1 associated factor 6): part of, IEA

Genes annotated directly: part of, IBA; IEA (4):
- BRPF3 (bromodomain and PHD finger containing 3)
- KAT6A (lysine acetyltransferase 6A)
- BRPF1 (bromodomain and PHD finger containing 1)
- ING5 (inhibitor of growth family member 5)

GO term: MOZ/MORF histone acetyltransferase complex
A histone acetyltransferase complex that has histone H3 acetyltransferase and coactivator activities. Subunits of the human complex include MYST3/MOZ, MYST4/MORF, ING5, EAF6 and one of BRPF1, BRD1/BRPF2 and BRPF3.
Identifier: GO:0070776
Parent terms: is a H3 histone acetyltransferase complex
